mRNA 3'-UTR AU-rich region binding
Caenorhabditis elegans, Gene Ontology annotations

Binding to a region containing frequent adenine and uridine bases within the 3' untranslated region of a mRNA molecule or in pre-mRNA intron. The ARE-binding element consensus is UUAUUUAUU. ARE-binding proteins control the stability and/or translation of mRNAs.

Identifier: GO:0035925
Synonyms: adenylate/uridylate-rich element binding; mRNA 3'-UTR adenylate/uridylate-rich element binding
Parent terms: is a mRNA 3'-UTR binding
Aspect: molecular function
Evidence codes: IBA biological aspect of ancestor; IDA direct assay

Genes annotated directly (1):
- oma-1 (CCCH-type zinc finger protein oma-1): enables, IDA PMID:25261697; IBA

Genes annotated directly: enables, IBA (21):
- pie-1 (Pharynx and intestine in excess protein 1)
- ccch-2 (C3H1-type domain-containing protein)
- ccch-5 (C3H1-type domain-containing protein)
- F38C2.7 (C3H1-type domain-containing protein)
- exos-9 (Exosome complex component RRP45)
- gla-3 (C3H1-type domain-containing protein)
- Y60A9.3 (C3H1-type domain-containing protein)
- mex-6 (Zinc finger protein mex-6)
- exos-7 (Ribosomal RNA-processing protein 42)
- ccch-1 (C3H1-type domain-containing protein)
- mex-5 (Zinc finger protein mex-5)
- oma-2 (CCCH-type zinc finger protein oma-2)
- dct-13 (C3H1-type domain-containing protein)
- Y116A8C.19 (C3H1-type domain-containing protein)
- mex-1 (C3H1-type domain-containing protein)
- pos-1 (RNA-binding protein pos-1)
- exos-8 (Ribosomal RNA-processing protein 43)
- moe-3 (CCCH-type zinc finger protein moe-3)
- cfim-1 (Cleavage and polyadenylation specificity factor subunit 5)
- C35D6.4 (C3H1-type domain-containing protein)
- Y116A8C.20 (C3H1-type domain-containing protein)
